Organism: Homo sapiens
Source: Harmonizome dataset GeneRIF Biological Term Annotations
Set type: biological term
Association: gene-biological term associations from literature-supported statements describing functions of genes
Measurement: association by literature curation

Genes (7):
- CCL2 (C-C motif chemokine ligand 2)
- IL6 (interleukin 6)
- ITGA2B (integrin subunit alpha 2b)
- ITGB3 (integrin subunit beta 3)
- POLB (DNA polymerase beta)
- POLQ (DNA polymerase theta)
- VEGFA (vascular endothelial growth factor A)

Gene list: drp
